Organism: Bos taurus
Source: Gene Ontology annotations
Aspect: biological process
Evidence codes: IBA biological aspect of ancestor; IEA electronic annotation

Genes annotated directly (1):
- UBIAD1 (UbiA prenyltransferase domain containing 1): involved in, IBA; IEA

GO term: vitamin K biosynthetic process
The chemical reactions and pathways resulting in the formation of any of the forms of vitamin K, quinone-derived vitamins which are involved in the synthesis of blood-clotting factors in mammals.
Identifier: GO:0042371
Synonyms: vitamin K anabolism; vitamin K biosynthesis; vitamin K formation; vitamin K synthesis
Parent terms: is a ketone biosynthetic process; is a fat-soluble vitamin biosynthetic process; is a vitamin K metabolic process
